Organism: Candida parapsilosis CDC317
Source: Gene Ontology annotations
Aspect: molecular function
Evidence codes: ISM sequence model

Genes annotated directly (1):
- tL(UAG)1mt: enables, ISM PMID:9023104

GO term: CUA codon-amino acid adaptor activity
A triplet codon-amino acid adaptor activity that recognizes a CUA codon.
Identifier: GO:0033419
Synonyms: CTA codon-amino acid adaptor activity
Parent terms: is a triplet codon-amino acid adaptor activity
